# Variable expressivity

Organism: Homo sapiens
Source: Human Phenotype Ontology gene annotations

A variable severity of phenotypic features.

Genes with this phenotype in their diseases (83):
- ADD3 (adducin 3): cerebral palsy, spastic quadriplegic, 3 (OMIM:617008)
- ATL1 (atlastin GTPase 1): hereditary spastic paraplegia 3A (OMIM:182600)
- CANT1 (calcium activated nucleotidase 1): Desbuquois dysplasia 1 (OMIM:251450)
- CDON (cell adhesion associated, oncogene regulated): holoprosencephaly 11 (OMIM:614226)
- CHRNE (cholinergic receptor nicotinic epsilon subunit): congenital myasthenic syndrome 4C (OMIM:608931)
- COL6A1 (collagen type VI alpha 1 chain): Ullrich congenital muscular dystrophy 1A (OMIM:254090)
- DARS2 (aspartyl-tRNA synthetase 2, mitochondrial): leukoencephalopathy with brain stem and spinal cord involvement-high lactate syndrome (OMIM:611105)
- DEGS1 (delta 4-desaturase, sphingolipid 1): leukodystrophy, hypomyelinating, 18 (OMIM:618404)
- DHDDS (dehydrodolichyl diphosphate synthase subunit): developmental delay and seizures with or without movement abnormalities (OMIM:617836)
- DLX5 (distal-less homeobox 5): split hand-foot malformation 1 (OMIM:183600)
- DPM1 (dolichyl-phosphate mannosyltransferase subunit 1, catalytic): congenital disorder of glycosylation type 1E (OMIM:608799)
- EIF2S3 (eukaryotic translation initiation factor 2 subunit gamma): MEHMO syndrome (OMIM:300148)
- EYA1 (EYA transcriptional coactivator and phosphatase 1): branchiootic syndrome 1 (OMIM:602588)
- F2 (coagulation factor II, thrombin): congenital prothrombin deficiency (OMIM:613679)
- FBXO38 (F-box protein 38): neuronopathy, distal hereditary motor, type 2D (OMIM:615575)
- FGFR2 (fibroblast growth factor receptor 2): Saethre-Chotzen syndrome (OMIM:101400)
- FIG4 (FIG4 phosphoinositide 5-phosphatase): Charcot-Marie-Tooth disease type 4J (OMIM:611228)
- FKRP (fukutin related protein): autosomal recessive limb-girdle muscular dystrophy type 2I (OMIM:607155)
- GABRB2 (gamma-aminobutyric acid type A receptor subunit beta2): developmental and epileptic encephalopathy 92 (OMIM:617829)
- GATA1 (GATA binding protein 1): thrombocytopenia, X-linked, with or without dyserythropoietic anemia (OMIM:300367)
- GFPT1 (glutamine--fructose-6-phosphate transaminase 1): congenital myasthenic syndrome 4C (OMIM:608931)
- GJB6 (gap junction protein beta 6): Clouston syndrome (OMIM:129500)
- GLE1 (GLE1 RNA export mediator): lethal arthrogryposis-anterior horn cell disease syndrome (OMIM:611890)
- GLI3 (GLI family zinc finger 3): Pallister-Hall syndrome (OMIM:146510)
- HARS1 (histidyl-tRNA synthetase 1): autosomal dominant Charcot-Marie-Tooth disease type 2W (OMIM:616625)
- HDAC8 (histone deacetylase 8): Cornelia de Lange syndrome 5 (OMIM:300882)
- KCNA1 (potassium voltage-gated channel subfamily A member 1): episodic ataxia type 1 (OMIM:160120)
- KIF11 (kinesin family member 11): microcephaly with or without chorioretinopathy, lymphedema, or impaired intellectual development (OMIM:152950)
- KRT86 (keratin 86): monilethrix-1 (OMIM:158000)
- LAMA1 (laminin subunit alpha 1): ataxia - intellectual disability - oculomotor apraxia - cerebellar cysts syndrome (OMIM:615960)
- MFN2 (mitofusin 2): Charcot-Marie-Tooth disease type 2A2 (OMIM:609260)
- MPC1 (mitochondrial pyruvate carrier 1): mitochondrial pyruvate carrier deficiency (OMIM:614741)
- MT-CO1 (mitochondrially encoded cytochrome c oxidase I): MELAS syndrome (OMIM:540000)
- MT-CO2 (mitochondrially encoded cytochrome c oxidase II): MELAS syndrome (OMIM:540000)
- MT-CO3 (mitochondrially encoded cytochrome c oxidase III): MELAS syndrome (OMIM:540000)
- MT-CYB (mitochondrially encoded cytochrome b): MELAS syndrome (OMIM:540000)
- MT-ND1 (mitochondrially encoded NADH dehydrogenase 1): MELAS syndrome (OMIM:540000)
- MT-ND5 (mitochondrially encoded NADH dehydrogenase 5): MELAS syndrome (OMIM:540000)
- MT-ND6 (mitochondrially encoded NADH dehydrogenase 6): MELAS syndrome (OMIM:540000)
- MT-TC (mitochondrially encoded tRNA cysteine): MELAS syndrome (OMIM:540000)
- MT-TF (mitochondrially encoded tRNA phenylalanine): MELAS syndrome (OMIM:540000)
- MT-TH (mitochondrially encoded tRNA histidine): MELAS syndrome (OMIM:540000)
- MT-TK (mitochondrially encoded tRNA lysine): MELAS syndrome (OMIM:540000)
- MT-TL1 (mitochondrially encoded tRNA leucine 1 (UUA/G)): MELAS syndrome (OMIM:540000)
- MT-TL2 (mitochondrially encoded tRNA leucine 2 (CUN)): MELAS syndrome (OMIM:540000)
- MT-TQ (mitochondrially encoded tRNA glutamine): MELAS syndrome (OMIM:540000)
- MT-TS1 (mitochondrially encoded tRNA serine 1 (UCN)): MELAS syndrome (OMIM:540000)
- MT-TS2 (mitochondrially encoded tRNA serine 2 (AGU/C)): MELAS syndrome (OMIM:540000)
- MT-TV (mitochondrially encoded tRNA valine): MELAS syndrome (OMIM:540000)
- MT-TW (mitochondrially encoded tRNA tryptophan): MELAS syndrome (OMIM:540000)
- MUSK (muscle associated receptor tyrosine kinase): congenital myasthenic syndrome 4C (OMIM:608931)
- NAA10 (N-alpha-acetyltransferase 10, NatA catalytic subunit): Ogden syndrome (OMIM:300855)
- NEFH (neurofilament heavy chain): Charcot-Marie-Tooth disease axonal type 2CC (OMIM:616924)
- NIPA1 (NIPA magnesium transporter 1): hereditary spastic paraplegia 6 (OMIM:600363)
- NUP107 (nucleoporin 107): nephrotic syndrome, type 11 (OMIM:616730)
- PDHX (pyruvate dehydrogenase complex component X): pyruvate dehydrogenase E3-binding protein deficiency (OMIM:245349)
- PEX2 (peroxisomal biogenesis factor 2): peroxisome biogenesis disorder 5B (OMIM:614867)
- PIGN (phosphatidylinositol glycan anchor biosynthesis class N): multiple congenital anomalies-hypotonia-seizures syndrome 1 (OMIM:614080)
- PITX2 (paired like homeodomain 2): Axenfeld-Rieger syndrome type 1 (OMIM:180500)
- PLIN4 (perilipin 4): vacuolar Neuromyopathy (OMIM:601846)
- PMP22 (peripheral myelin protein 22): Charcot-Marie-Tooth disease type 1A (OMIM:118220)
- PRDM8 (PR/SET domain 8): early-onset Lafora body disease (OMIM:616640)
- PRPS1 (phosphoribosyl pyrophosphate synthetase 1): Charcot-Marie-Tooth disease X-linked recessive 5 (OMIM:311070)
- QDPR (quinoid dihydropteridine reductase): dihydropteridine reductase deficiency (OMIM:261630)
- RNASEH2B (ribonuclease H2 subunit B): Aicardi-Goutieres syndrome 2 (OMIM:610181)
- RTEL1 (regulator of telomere elongation helicase 1): dyskeratosis congenita, autosomal recessive 5 (OMIM:615190)
- SAMD9L (sterile alpha motif domain containing 9 like): ataxia-pancytopenia syndrome (OMIM:159550)
- SCN1A (sodium voltage-gated channel alpha subunit 1): generalized epilepsy with febrile seizures plus, type 2 (OMIM:604403)
- SETX (senataxin): spinocerebellar ataxia, autosomal recessive, with axonal neuropathy 2 (OMIM:606002)
- SHH (sonic hedgehog signaling molecule): microphthalmia, isolated, with coloboma 5 (OMIM:611638); solitary median maxillary central incisor syndrome (OMIM:147250)
- SLC25A26 (solute carrier family 25 member 26): combined oxidative phosphorylation deficiency 28 (OMIM:616794)
- SLC25A46 (solute carrier family 25 member 46): neuropathy, hereditary motor and sensory, type 6B (OMIM:616505)
- SLC2A1 (solute carrier family 2 member 1): epilepsy, idiopathic generalized, susceptibility to, 12 (OMIM:614847)
- SLC52A2 (solute carrier family 52 member 2): Brown-Vialetto-van Laere syndrome 2 (OMIM:614707)
- SLC5A2 (solute carrier family 5 member 2): familial renal glucosuria (OMIM:233100)
- SPAST (spastin): hereditary spastic paraplegia 4 (OMIM:182601)
- SURF1 (SURF1 cytochrome c oxidase assembly factor): Charcot-Marie-Tooth disease type 4K (OMIM:616684)
- TH (tyrosine hydroxylase): TH-deficient dopa-responsive dystonia (OMIM:605407)
- TMEM126A (transmembrane protein 126A): autosomal recessive optic atrophy, OPA7 type (OMIM:612989)
- TNFRSF11B (TNF receptor superfamily member 11b): juvenile Paget disease (OMIM:239000)
- TPM3 (tropomyosin 3): congenital myopathy 4A, autosomal dominant (OMIM:255310)
- TWIST1 (twist family bHLH transcription factor 1): Saethre-Chotzen syndrome (OMIM:101400)
- VWF (von Willebrand factor): von Willebrand disease 2 (OMIM:613554)

Identifier: HP:0003828
Synonyms: Variable severity
Parent terms: is a Phenotypic variability
